GO0060684 epithelial mesenchymal cell signaling
Mus musculus, miEAA, miRWalk GO mature

microRNAs (13):
- mmu-miR-20a-5p
- mmu-miR-425-5p
- mmu-miR-1a-3p
- mmu-miR-340-5p
- mmu-miR-466h-5p
- mmu-miR-324-5p
- mmu-miR-301b-3p
- mmu-miR-124-3p
- mmu-miR-125b-5p
- mmu-miR-106b-5p
- mmu-miR-17-5p
- mmu-miR-326-3p
- mmu-miR-133a-3p
